Organism: Homo sapiens
Source: DIANA-TarBase v9

Targets supported by HITS-CLIP (35):
ZSWIM8 SCD SV2A SYT4 AAMP H1-10 RBMXL1 PKM VAV2 DSEL MARCKSL1 CHD2 CAND1 GBF1 CRIM1 PTPRD HNRNPA2B1 ZNF106 CPEB2 VKORC1L1 HP1BP3 SET YWHAQ CNOT6L FAM171A1
RAB2A SYNE2 MAP1B TMUB1 YTHDF1 RTF2 INA PNMA1 KIF1A ZNF827

microRNA: hsa-miR-3127-3p
